oligodendrocyte apoptotic process
Bos taurus, Gene Ontology annotations

Any apoptotic process in an oligodendrocyte. Oligodendrocytes belong to a class of large neuroglial (macroglial) cells in the central nervous system, where they form the insulating myelin sheath of axons.

Identifier: GO:0097252
Parent terms: is a glial cell apoptotic process
Aspect: biological process
Evidence codes: IEA electronic annotation; ISS sequence or structural similarity

Genes annotated directly (2):
- TP53 (tumor protein p53): involved in, ISS
- TNFRSF21 (TNF receptor superfamily member 21): involved in, IEA
